microRNA set: Regulation of PTEN localization
Species: Homo sapiens
Database: miEAA, miRPathDB Reactome mature

microRNAs (30):
hsa-miR-106a-5p, hsa-miR-1287-5p, hsa-miR-130a-3p, hsa-miR-130b-3p, hsa-miR-17-5p, hsa-miR-181b-5p, hsa-miR-200c-3p, hsa-miR-20a-5p, hsa-miR-20b-5p, hsa-miR-26a-5p, hsa-miR-301a-3p, hsa-miR-301b-3p, hsa-miR-34a-3p, hsa-miR-3666, hsa-miR-378a-3p, hsa-miR-4272, hsa-miR-429, hsa-miR-4295, hsa-miR-454-3p, hsa-miR-488-3p, hsa-miR-519a-3p, hsa-miR-519c-3p, hsa-miR-519d-3p, hsa-miR-615-3p, hsa-miR-651-3p,
hsa-miR-653-5p, hsa-miR-6716-5p, hsa-miR-6730-5p, hsa-miR-92a-1-5p, hsa-miR-935
